gap junction channel activity involved in cell communication by electrical coupling
Bos taurus, Gene Ontology annotations

Any gap junction channel activity that is involved in cell communication by electrical coupling.

Identifier: GO:1903763
Synonyms: innexin channel activity involved in cell communication by electrical coupling
Parent terms: is a gap junction channel activity
Child terms with annotated genes: gap junction channel activity involved in cardiac conduction electrical coupling (2)
Aspect: molecular function
Evidence codes: IEA electronic annotation

Genes annotated directly: enables, IEA (4):
GJC2, GJB2, GJB6, GJA1

Further genes annotated to more specific terms (2):
- GJC1 (gap junction protein gamma 1)
- GJA5 (gap junction protein alpha 5)
